# abnormal macrophage morphology

Organism: Mus musculus
Source: Mouse Genome Informatics, Mammalian Phenotype annotations of single-gene genotypes
Further genes annotated only to more specific terms: 410

any structural anomaly of the large mononuclear phagocytes which differentiate from monocytes, are typically resident in a particular tissue, and capable of phagocytosing a variety of extracellular particulate material, including immune complexes, microorganisms, and dead cells

Genes whose perturbation gives this phenotype (40):
- Abcg1 (ATP binding cassette subfamily G member 1): Abcg1<tm1Dgen>/Abcg1<tm1Dgen> PMID:18322240
- Agtrap (angiotensin II, type I receptor-associated protein): Agtrap<tm1Tamk>/Agtrap<tm1Tamk> PMID:23902639
- Arhgap15 (Rho GTPase activating protein 15): Arhgap15<tm1Ehi>/Arhgap15<tm1Ehi> PMID:21551229
- Arsg (arylsulfatase G): Arsg<tm1Tdi>/Arsg<tm1Tdi> PMID:22689975
- Bcs1l (BCS1 homolog, ubiquinol-cytochrome c reductase complex chaperone): Bcs1l<tm1.1Levp>/Bcs1l<tm1.1Levp> PMID:28424480
- Ccr2 (C-C motif chemokine receptor 2): Ccr2<tm1.1(CCR2)Rodb>/Ccr2<tm1.1(CCR2)Rodb> PMID:23986513
- Chi3l1 (chitinase 3 like 1): Chi3l1<tm1Eli>/Chi3l1<tm1Eli> PMID:19414556
- Foxp3 (forkhead box P3): Foxp3<sf>/Y PMID:2053595
- Galc (galactosylceramidase): Galc<twi>/Galc<twi> PMID:7417782
- Gba1 (glucosylceramidase beta 1): Gba1<tm1Nsb>/Gba1<tm1Nsb> PMID:1594045; Gba1<tm1Rlp>/Gba1<tm1Rlp> PMID:11994410
- Hbb (hemoglobin beta chain complex): Hbb<d4>/Hbb<d4> PMID:3839762
- Hjv (hemojuvelin BMP co-receptor): Hjv<tm1Nca>/Hjv<tm1Nca> PMID:20200349
- Hspa12a (heat shock protein family A (Hsp70) member 12A): Hspa12a<tm1.1Zdi>/Hspa12a<tm1.1Zdi> PMID:30455376
- Icam1 (intercellular adhesion molecule 1): Icam1<tm1Cws>/Icam1<tm1Cws> PMID:15229332
- Ido1 (indoleamine 2,3-dioxygenase 1): Ido1<tm1Alm>/Ido1<tm1Alm> PMID:30478397
- Il36g (interleukin 36G): Il36g<tm1Lex>/Il36g<tm1Lex> PMID:29848754
- Lacc1 (laccase domain containing 1): Lacc1<tm1a(KOMP)Wtsi>/Lacc1<tm1a(KOMP)Wtsi> PMID:27478939
- Lif (leukemia inhibitory factor): Lif<tm1Cgre>/Lif<tm1Cgre> PMID:15576827
- Naglu (alpha-N-acetylglucosaminidase (Sanfilippo disease IIIB)): Naglu<tm1Efn>/Naglu<tm1Efn> PMID:10588735
- Nod2 (nucleotide-binding oligomerization domain containing 2): Nod2<tm1Mka>/Nod2<tm1Mka> PMID:15692052
- Npc1 (NPC intracellular cholesterol transporter 1): Npc1<m1N>/Npc1<m1N> PMID:26019327; Npc1<tm1.1Dso>/Npc1<tm1.1Dso> PMID:26019327
- Nup35 (nucleoporin 35): Nup35<m1Apb>/Nup35<m1Apb> PMID:27427419
- Olah (oleoyl-ACP hydrolase): Olah<em1Kedk>/Olah<em1Kedk> PMID:39137778
- Pla2g15 (phospholipase A2, group XV): Pla2g15<tm1.1Jash>/Pla2g15<tm1.1Jash> PMID:16880524
- Prph2 (peripherin 2): Prph2<Rd2>/Prph2<Rd2> PMID:7440795
- Psap (prosaposin): Psap<tm2Suz>/Psap<tm2Suz> PMID:11371512; Psap<tm1Suz>/Psap<tm1Suz> PMID:9678511
- Qprt (quinolinate phosphoribosyltransferase): Qprt<Gt(OST337946)Lex>/Qprt<Gt(OST337946)Lex> PMID:30478397
- Rb1 (RB transcriptional corepressor 1): Rb1<tm1Dwg>/Rb1<tm1Dwg> PMID:16449662
- Rel (Rel proto-oncogene, NFKB subunit): Rel<tm1Brv>/Rel<tm1Brv> PMID:9529314
- Sftpd (surfactant associated protein D): Sftpd<tm1Jhf>/Sftpd<tm1Jhf> PMID:10801980
- Sgms2 (sphingomyelin synthase 2): Sgms2<tm1Jia>/Sgms2<tm1Jia> PMID:18566297
- Slc29a3 (solute carrier family 29 (nucleoside transporters), member 3): Slc29a3<tm1Lex>/Slc29a3<tm1Lex> PMID:22174130
- Slc48a1 (solute carrier family 48 (heme transporter), member 1): Slc48a1<em1Ih>/Slc48a1<em1Ih> PMID:31571584
- Smpdl3b (sphingomyelin phosphodiesterase, acid-like 3B): Smpdl3b<tm1a(EUCOMM)Wtsi>/Smpdl3b<tm1a(EUCOMM)Wtsi> PMID:26095358
- Soat1 (sterol O-acyltransferase 1): Soat1<tm1Far>/Soat1<tm1Far> PMID:8943057
- Spic (Spi-C transcription factor (Spi-1/PU.1 related)): Spic<tm1.1Kmm>/Spic<tm1.1Kmm> PMID:19037245; Spic<tm1Kmm>/Spic<tm1Kmm> PMID:19037245
- Spp1 (secreted phosphoprotein 1): Spp1<tm1.1Dhd>/Spp1<tm1.1Dhd> PMID:18050311
- Sumf1 (sulfatase modifying factor 1): Sumf1<Gt(RST760)Byg>/Sumf1<Gt(RST760)Byg> PMID:17360554
- Trpm2 (transient receptor potential cation channel, subfamily M, member 2): Trpm2<tm1Lhj>/Trpm2<tm1Lhj> PMID:23596170
- Tspan9 (tetraspanin 9): Tspan9<em1Tshu>/Tspan9<em1Tshu> PMID:34048705

Identifier: MP:0002446
Parent terms: is a abnormal professional antigen presenting cell morphology; is a abnormal mononuclear phagocyte morphology
Child terms with annotated genes: abnormal microglial cell morphology (89); abnormal osteoclast morphology (178); abnormal macrophage differentiation (9); abnormal Kupffer cell morphology (21); abnormal spleen marginal zone macrophage morphology (4); abnormal metallophilic macrophage morphology (7); abnormal perivascular macrophage morphology (2); abnormal macrophage derived foam cell morphology (9); abnormal peritoneal macrophage morphology (5); abnormal alveolar macrophage morphology (15); abnormal macrophage cell number (261)
